Organism: Homo sapiens
Source: Rat Genome Database disease ontology annotations
Evidence codes: IAGP association of genotype and phenotype

Genes annotated directly (1):
- ITGB3 (integrin subunit beta 3): IAGP from ClinVar; IAGP from OMIM; IAGP from ClinVar PMID:12083483; 14 more

Disease: Glanzmann thrombasthenia 2
A blood platelet disease characterized by failure of platelet aggregation and by absent or diminished clot retraction and that has material basis in homozygous or compound heterozygous mutation in the ITGB3 gene, which encodes platelet glycoprotein IIIa, on chromosome 17q21.32.
Identifier: DOID:0061332
Synonyms: BDPLT23; GT2; platelet-type bleeding disorder 23
Parent terms: is a autosomal recessive disease; is a blood platelet disease
